calcium-dependent phospholipid binding
Danio rerio, Gene Ontology annotations

Binding to a phospholipid, a class of lipids containing phosphoric acid as a mono- or diester, in the presence of calcium.

Identifier: GO:0005544
Parent terms: is a phospholipid binding
Aspect: molecular function
Evidence codes: IBA biological aspect of ancestor; IEA electronic annotation; ISS sequence or structural similarity

Genes annotated directly (1):
- fer1l6 (fer-1 like family member 6): enables, ISS

Genes annotated directly: enables, IEA; IBA (8):
anxa11a cpne1 cpne3 cpne4b cpne5b cpne7 cpne8 syt7a

Genes annotated directly: enables, IEA (12):
- anxa11b (annexin A11b)
- anxa1a (annexin A1a)
- anxa1b (annexin A1b)
- anxa3a (annexin A3a)
- anxa4 (annexin A4)
- c2cd5 (C2 calcium dependent domain containing 5)
- cpne2 (copine 2)
- cpne4a (copine 4a)
- cpne5a (copine 5a)
- cpne9 (copine family member 9)
- si:ch211-266c8.2 (si:ch211-266c8.2)
- syt7b (synaptotagmin VIIb)

Genes annotated directly: enables, IBA (21):
- esyt1a (extended synaptotagmin 1a)
- esyt1b (extended synaptotagmin 1b)
- esyt2a (extended synaptotagmin 2a)
- esyt2b (extended synaptotagmin 2b)
- esyt3 (extended synaptotagmin 3)
- pla2g4aa (phospholipase A2, group IVAa (cytosolic, calcium-dependent))
- pla2g4ab (phospholipase A2, group IVAb (cytosolic, calcium-dependent))
- pla2g4c (phospholipase A2, group IVC (cytosolic, calcium-independent))
- si:ch73-55i23.1 (si:ch73-55i23.1)
- syt10 (synaptotagmin X)
- syt11a (synaptotagmin XIa)
- syt11b (synaptotagmin XIb)
- syt13 (synaptotagmin XIII)
- syt17 (synaptotagmin XVII)
- syt1a (synaptotagmin Ia)
- syt2a (synaptotagmin IIa)
- syt2b (synaptotagmin IIb)
- syt3 (synaptotagmin III)
- syt5b (synaptotagmin Vb)
- syt6a (synaptotagmin VIa)
- syt9a (synaptotagmin IXa)
